Gene list: Iridocyclitis
Species: Homo sapiens
Database: Harmonizome dataset DISEASES Text-mining Gene-Disease Association Evidence Scores 2025
Set type: disease
Association: gene-disease associations from automated text-mining of biomedical literature
Measurement: association by text-mining

Genes (127):
RBP3, TNF, CRP, HLA-B, IL6, CD4, ACE, MRAP, IL17A, IL1B, IFNG, IL10, HLA-DRB1, HLA-DPB1, CD8A, CXCL8, ERAP1, IL23R, IL2, TNFRSF10A, IL1A, HEYL, IFNA1, NOD2, CCL2,
IL4, IFNA2, ALB, HLA-DQA1, SAG, HLA-A, UBAC2, KLRC4, TGFB1, CTLA4, HLA-C, MYOC, IFNA7, IFNA16, IFNA6, IFNA10, IFNA14, IFNA8, IFNA21, CXCL10, IFNA5, TMEM134, IFNA13, IFNA4, PRTN3,
TNFRSF10B, IFNA17, NACA2, DYNLT1, AIRE, HLA-DQB1, TLR4, WDR11, RCVRN, CD19, IL22, IL12RB2, MPO, IL5, CSF2, CD68, TLR2, CD80, IL18, ACKR1, ICAM1, MEFV, DEK, C1orf141, HLA-DQA2,
HSPD1, TNFAIP3, CSF3, CFH, PTPRC, STAT4, GPT, IL13, TNFRSF25, CFB, BEST1, SAA1, MIF, IL15, SNAPC4, CD86, NCAM1, CCL3, SAA2, LTA, INS, CXCL1, POMC, IFNB1, POLR2B,
S100A12, CCL5, KIR3DL2, LTF, SOCS1, TLR3, CCL11, HLA-DPA1, IL17F, TNRC18, JRKL, PLAT, HLA-E, TGFB2, C3, SLC38A7, MME, KRT12, MMP9, C4A, DSC1, LOC102723407, RTN4IP1, FASLG, CNGA3,
CD5, LACRT
